# ribosomal subunit

Organism: Canis lupus familiaris
Source: Gene Ontology annotations
Aspect: cellular component
Further genes annotated only to more specific terms: 375
Evidence codes: IEA electronic annotation

Either of the two subunits of a ribosome: the ribosomal large subunit or the ribosomal small subunit.

Genes annotated directly (3):
- A0A8I3MSV8: part of, IEA
- MRPL23 (mitochondrial ribosomal protein L23): part of, IEA
- RPL15 (ribosomal protein L15): part of, IEA

Identifier: GO:0044391
Parent terms: is a ribonucleoprotein complex; part of ribosome
Child terms with annotated genes: large ribosomal subunit (267); small ribosomal subunit (112)
